Organism: Rattus norvegicus
Source: miEAA, GO Annotations indirect mature

microRNAs (3):
rno-miR-16-5p rno-miR-29a-3p rno-miR-98-5p

microRNA set: negative regulation of cardiac muscle cell differentiation (GO:2000726)
